Organism: Homo sapiens
Source: KEA3, PhosphoSitePlus 2021 library
Content: substrates from PhosphoSitePlus

Substrates (15):
- CARHSP1 (calcium regulated heat stable protein 1)
- CRMP1 (collapsin response mediator protein 1)
- DCX (doublecortin)
- DPYSL2 (dihydropyrimidinase like 2)
- DPYSL3 (dihydropyrimidinase like 3)
- EIF4EBP1 (eukaryotic translation initiation factor 4E binding protein 1)
- H3-3A (H3.3 histone A)
- KATNA1 (katanin catalytic subunit A1)
- MAPT (microtubule associated protein tau)
- NOTCH1 (notch receptor 1)
- PSMC4 (proteasome 26S subunit, ATPase 4)
- SIAH2 (siah E3 ubiquitin protein ligase 2)
- SNAI1 (snail family transcriptional repressor 1)
- TBK1 (TANK binding kinase 1)
- TP53 (tumor protein p53)

Kinase: DYRK2 (dual specificity tyrosine phosphorylation regulated kinase 2)
